normal mating
Schizosaccharomyces pombe, PomBase single-locus phenotype annotations

A cellular process phenotype in which conjugation is normal (i.e. indistinguishable from wild type).

Identifier: FYPO:0000760
Synonyms: normal conjugation; normal conjugation with cellular fusion
Parent terms: is a normal phenotype; is a mating phenotype
Child terms with annotated genes: normal conjugation frequency (25)

Genes whose perturbation gives this phenotype (42):
- hos2 (class 1 histone deacetylase Hos2): hos2delta (deletion, cell growth assay) PMID:9781677
- efc25 (Ras guanine nucleotide exchange factor efc25): efc25delta (deletion, Other) PMID:9256078
- srw1 (substrate-specific mitotic G1 APC coactivator Srw1/Ste9): ste9-4A (unknown, Not assayed or wild type, cell growth assay) PMID:10921876; ste9-10A (unknown, Not assayed or wild type, cell growth assay) PMID:10921876; ste9-13A (unknown, Not assayed or wild type, cell growth assay) PMID:10921876
- exo1 (exonuclease I Exo1): exo1-1::ura4 (disruption, Not assayed or wild type, microscopy) PMID:7855597
- stp1 (protein tyrosine phosphatase Stp1): stp1delta (deletion, microscopy) PMID:7961734
- pmt1 (DNA methyltransferase): pmt1delta (deletion, cell growth assay) PMID:23074192
- cig1 (G1/S-specific B-type cyclin Cig1): cig1delta (deletion, cell growth assay) PMID:1829983
- mtl2 (protein Mtl2): mtl2delta (deletion, cell growth assay) PMID:23907979
- itr1 (myo-inositol transmembrane transporter Itr1): itr1delta (deletion, cell growth assay) PMID:9560432
- res2 (MBF transcription factor complex subunit Res2): res2delta (deletion, microscopy) PMID:7926774
- yam8 (plasma membrane stretch-activated calcium ion channel Yam8): yam8delta (deletion, cell growth assay) PMID:11016847
- mat1-Mi (M-specific transcription factor Mi): mat1-Midelta (deletion, microscopy) PMID:2900761
- cam1 (calmodulin): cam1-F116 (amino_acid_mutation, Not assayed or wild type, microscopy) PMID:2690071
- phx1 (DNA-binding transcription factor, stationary phase-specific Phx1): phx1delta (deletion, cell growth assay) PMID:22646093
- pom1 (DYRK family cell polarity protein kinase Pom1): pom1delta (deletion, cell growth assay) PMID:9573052
- ssm4 (dynactin microtubule-binding subunit, p150-Glued Ssm4): ssm4delta (deletion, microscopy) PMID:9167972
- cig2 (G1/S-specific B-type cyclin Cig2): cig2delta (deletion, microscopy) PMID:8455610
- sme2 (ncRNA): sme2delta (deletion, microscopy) PMID:23658229; sme2delta (deletion, cell growth assay) PMID:7520368; sme2delta (deletion, microscopy) PMID:9778252
- taz1 (telomere length regulator): taz1delta (deletion, microscopy) PMID:9572143
- pmd1 (leptomycin transmembrane transporter Pmd1): pmd1delta (deletion, microscopy) PMID:8104396
- psk1 (serine/threonine protein kinase S6K family Psk1): psk1- (disruption, Knockdown, microscopy) PMID:8529881
- pkl1 (kinesin-14 family minus-end directed microtubule motor Pkl1): pkl1delta (deletion, microscopy) PMID:8898367
- skb1 (protein arginine N-methyltransferase Skb1): skb1delta (deletion, microscopy) PMID:8943016
- pfa3 (palmitoyltransferase Pfa3): pfa3delta (deletion, microscopy) PMID:36650056
- mam1 (M-factor transmembrane transporter Mam1): mam1delta (deletion, cell growth assay) PMID:9191268
- rep1 (MBF transcription factor activator Rep1): rep1delta (deletion, microscopy) PMID:8168486
- bgs2 (spore wall 1,3-beta-glucan synthase catalytic subunit Bgs2): bgs2delta (deletion, microscopy) PMID:10922478
- mat2-Pi (silenced P-specific polypeptide Pi): mat2-Pidelta (deletion, microscopy) PMID:2900761; mei1-B102 (unknown, Not assayed or wild type, cell growth assay) PMID:6948995
- cap1 (adenylyl cyclase-associated protein Cap1): cap1-306-367 (partial_amino_acid_deletion, Not assayed or wild type, microscopy) PMID:1550959; cap1-513-551 (partial_amino_acid_deletion, Not assayed or wild type, microscopy) PMID:1550959
- mei3 (meiosis inducing protein Mei3;protein Mei3): mei3delta (deletion, microscopy) PMID:3034608
- wsc1 (transmembrane receptor Wsc1): wsc1delta (deletion, cell growth assay) PMID:23907979
- orc1 (origin recognition complex subunit Orc1): orp1-4 (unknown, Not assayed or wild type, cell growth assay) PMID:8895665
- ish1 (nuclear envelope Ish domain protein Ish1): ish1delta (deletion, Other) PMID:11751918
- rho3 (Rho family GTPase Rho3): rho3delta (deletion, microscopy) PMID:36650056
- crp79 (poly(A)-binding protein Crp79): crp79delta (deletion, microscopy) PMID:20531409
- num1 (dynein-anchoring factor Num1): num1delta (deletion, microscopy) PMID:16624923
- pfa5 (palmitoyltransferase Pfa5): pfa5delta (deletion, microscopy) PMID:36650056
- tps1 (alpha,alpha-trehalose-phosphate synthase (UDP-forming)): tps1delta (deletion, microscopy) PMID:8021171
- byr2 (MAP kinase kinase kinase Byr2): byr2+ (wild_type, Overexpression, microscopy) PMID:15713656
- abo1 (ATPase histone chaperone Abo1): abo1delta (deletion, microscopy) PMID:26582768
- fnx1 (vacuolar amino acid transmembrane transporter Fnx1): fnx1delta (deletion, microscopy) PMID:9710608
- atg11 (autophagy associated protein kinase regulator Atg11): atg11delta (deletion, microscopy) PMID:11270572

Further genes annotated to more specific terms (23):
- mok14 (spore wall alpha-1,4-glucan synthase, meiotic Mok14)
- php3 (CCAAT-binding factor complex subunit Php3)
- spo12 (Spo12 family nuclear protein)
- mfr1 (ubiquitin ligase Mfr1)
- pat1 (serine/threonine protein kinase Ran1/Pat1)
- fsc1 (fasciclin domain protein Fsc1)
- mok11 (cell wall alpha-1,3-glucan synthase Mok11)
- mok13 (cell wall alpha-1,3-glucan synthase Mok13)
- mam3 (cell surface adhesion protein for conjugation Mam3)
- tea1 (cell end marker Tea1)
- mcl1 (DNA polymerase alpha accessory factor Mcl1)
- fkh2 (DNA-binding forkhead transcription factor Fkh2)
- chs1 (chitin synthase I)
- thi5 (DNA-binding transcription factor Thi5)
- mok12 (spore wall alpha-1,3-glucan synthase Mok12)
- lcf2 (long-chain-fatty-acid-CoA ligase)
- map4 (agglutination protein Map4)
- cdc42 (Rho family GTPase Cdc42)
- spo15 (mitotic and meiotic spindle pole body protein, gamma tubulin complex linker-related Spo15)
- dni1 (tetraspan protein, claudin Dni1)
- php5 (CCAAT-binding factor complex histone fold subunit Php5)
- rik1 (CLRC ubiquitin ligase complex WD repeat protein Rik1)
- cdr2 (serine/threonine protein kinase Cdr2)
